# SGX-523

Organism: Homo sapiens
Source: DSigDB
Evidence: kinase inhibitor profiling, Kinome Scan panel

Targets (2):
- DYRK1A (dual specificity tyrosine phosphorylation regulated kinase 1A): Kd 780.0 nM
- MET (MET proto-oncogene, receptor tyrosine kinase): Kd 0.19 nM; Kd 0.82 nM; Kd 3.9 nM
